Organism: Macaca mulatta
Source: Gene Ontology annotations
Aspect: molecular function
Evidence codes: IBA biological aspect of ancestor; IEA electronic annotation; ISS sequence or structural similarity

Genes annotated directly (3):
- ABCG2 (ATP binding cassette subfamily G member 2): enables, IEA; IBA; ISS
- SLC17A3 (solute carrier family 17 member 3): enables, IBA; IEA
- XPR1 (xenotropic and polytropic retrovirus receptor 1): enables, IBA; IEA

Genes annotated directly: enables, IEA (8):
- ABCC5 (ATP binding cassette subfamily C member 5)
- SLC27A1 (solute carrier family 27 member 1)
- GJA1 (gap junction protein alpha 1)
- ABCB5 (ATP binding cassette subfamily B member 5)
- ABCC1 (ATP binding cassette subfamily C member 1)
- ABCC4 (ATP binding cassette subfamily C member 4)
- SLC22A2 (solute carrier family 22 member 2)
- SLC29A4 (solute carrier family 29 member 4)

Further genes annotated to more specific terms (2):
SLC39A9, SLC4A11

GO term: efflux transmembrane transporter activity
Enables the transfer of a specific substance or related group of substances from the inside of the cell to the outside of the cell across a membrane.
Identifier: GO:0015562
Synonyms: efflux permease activity; efflux transporter activity
Parent terms: is a transmembrane transporter activity
Child terms with annotated genes: monoatomic cation efflux transmembrane transporter activity (1); borate efflux transmembrane transporter activity (1)
